# pulmonary edema

Organism: Homo sapiens
Source: Harmonizome dataset DISEASES Text-mining Gene-Disease Association Evidence Scores
Set type: disease
Association: gene-disease associations from automated text-mining of biomedical literature
Measurement: association by text-mining

Genes (252):
ALB, AQP5, MPO, TNF, AQP1, SOD2, NPPA, ACE, DNAH8, IL1B, CSAD, CAT, IL2, ELANE, CLDN18, SCNN1A, IL6, MYLK3, CDH5, NOS3, AVP, FMO5, ICAM1, TAC1, MYLK,
KCNK2, FGF7, AGER, C5AR1, ARHGAP35, FMO1, GOT1, CLDN5, GOT2, REN, AMY2A, KNG1, CXCL8, FMO4, FMO2, CLDN4, NEDD4L, PIK3C2A, CORO1A, OCLN, PLAT, DNAJC1, F2, TF, TNNT2,
PCLAF, HMOX1, TNNI3, INS, MMP9, VEGFA, EDNRA, EDN1, MLX, SLC9A2, PIH2, WBP2, PRPSAP1, TJP1, IL1A, SLC25A16, GPX5, F3, GPX4, MBTPS1, TLR4, CXCL1, NFYC, GPX1, AKR7A3,
APEX2, SLC9A5, SCNN1B, LPGAT1, PSMD2, SLC5A4, SLC9A9, BCHE, NPR1, GUCY2C, CCL3, CD59, COX5A, TBXAS1, CFTR, HLA-C, ANGPT1, KRT84, SFTPB, TACR1, ENTPD1, SAMD4B, CRP, NOS2, SLC12A1,
WRAP73, ADORA2B, HAT1, PLA2G1B, ARHGAP24, SERPINE1, TMEM53, ANGPT2, ATP11A, ABR, NEDD8, SLC9A6, TRPV4, HMGB1, SMOX, RPS6KA2, SERPINC1, ITGAM, CLDN3, LDHAL6B, LIMA1, ADRB2, SLC9A3, S1PR1, MB,
H1-10, VWF, THBD, RAC3, RAC1, GPX2, SLC9A1, SGK1, FMO3, NOVA1, FAT2, MED19, LDHAL6A, TPX2, NEDD4, PAOX, TRIM37, MAP2K7, ANGPT4, NPY, PGF, GSR, SFTPC, BAG2, CASP3,
HSPA1A, CYB5A, GGT1, RAPGEF1, ITGA2B, F2RL1, FN1, FBXO8, MME, SFTPD, WTIP, CTNND1, TSPO, NPS, LARS1, EMILIN1, PRAMEF12, G6PD, PTGIR, CAPN5, NOX4, TGFBR1, GJA1, LIG3, CCL2,
SCARB2, MYL12B, ARSI, CR1, ESAM, VIP, FPR2, MAPK14, SERPINA1, SRC, ARR3, HRH1, HES5, FLT1, COPA, PROCR, NFKBIA, ZFP36, TNFRSF1A, RALB, HSPA4, HIF1A, CD226, PDE5A, SELE,
MIF, ITPR2, CSHL1, MTO1, DECR1, VCL, TGFB1, SEMA7A, LDHC, LDHA, LPIN2, EGLN1, RIPK3, AQP2, SELP, LDHB, TRAPPC9, PKN1, ROBO4, TRPC7, ACE2, PPP1R12A, TNFAIP6, MAP2K2, ASIC2,
SERPINF2, CD47, CTTN, PLA2G4A, WRNIP1, CLDN6, SERPINB6, KLRG1, SLC6A11, GRIN2D, CPB1, HADHB, GCLC, MMP2, HSPBP1, ATP5PF, SLC43A2, CCDC27, CYP11B2, GUSB, HABP2, ARHGEF7, ALPG, ALPP, ALPL,
KERA, PTGER4
